# β-Thujaplicinol

Organism: Homo sapiens
Source: Probes & Drugs

Targets (4):
- GAG-POL: biochemical pActivity 5.42
- ERVW-4 (endogenous retrovirus group W member 4): biochemical pActivity 6.68
- RNASEH1 (ribonuclease H1): biochemical pActivity 6.22
- REVERSE TRANSCRIPTASE: biochemical pActivity 6.6
